Penicillium brevicompactum: curated Gene Ontology annotations
Source: UniProt-GOA
Evidence codes: EXP inferred from experiment; IDA direct assay; ISS sequence or structural similarity

CoA-ligase activity (molecular function, GO:0016405)
- P9WEY3 (Acyl-CoA ligase 891, peroxisomal): enables, IDA (part of mycophenolic acid biosynthetic process; occurs in peroxisomal matrix; has input CHEBI:167390; has output CHEBI:167446) PMID:31209052

O-methyltransferase activity (molecular function, GO:0008171)
- mpaG' (O-methyltransferase mpaG'): enables, IDA (part of mycophenolic acid biosynthetic process; occurs in cytosol; has input CHEBI:167389; has output CHEBI:167390) PMID:31209052

fatty acyl-CoA hydrolase activity (molecular function, GO:0047617)
- mpaH' (Type I acyl-CoA thioesterase mpaH'): enables, IDA (part of mycophenolic acid biosynthetic process; occurs in peroxisomal matrix; has input CHEBI:167447; has output mycophenolate) PMID:31209052

hydrolase activity (molecular function, GO:0016787)
- mpaH (Type I acyl-CoA thioesterase mpaH): enables, ISS
- mpaH': enables, IDA PMID:31209052

ligase activity (molecular function, GO:0016874)
- P9WEY3: enables, IDA PMID:31209052

methyltransferase activity (molecular function, GO:0008168)
- mpaG': enables, IDA PMID:25630520
- mpaG (O-methyltransferase mpaG): enables, ISS

monooxygenase activity (molecular function, GO:0004497)
- mpaDE (Cytochrome P450 monooxygenase mpaDE): enables, IDA PMID:22544261
- mpaDE' (Cytochrome P450 monooxygenase mpaDE'): enables, IDA PMID:31209052

oxidoreductase activity (molecular function, GO:0016491)
- mpaB (ER-bound oxygenase mpaB): enables, ISS
- mpaB' (ER-bound oxygenase mpaB'): enables, IDA PMID:31209052

polyketide synthase activity (molecular function, GO:0016218)
- mpaC' (Non-reducing polyketide synthase mapC'): enables, IDA (part of mycophenolic acid biosynthetic process; occurs in cytosol; has input acetyl-CoA(4-); has input malonyl-CoA(5-); has input S-adenosyl-L-methionine zwitterion) PMID:31209052

prenyltransferase activity (molecular function, GO:0004659)
- mpaA (Polyprenyl transferase mpaA): enables, ISS
- mpaA' (Polyprenyl transferase mpaA'): enables, IDA PMID:31209052

structural constituent of ribosome (molecular function, GO:0003735)
- Q49KL9 (Large ribosomal subunit protein P1): enables, ISS

Golgi apparatus (cellular component, GO:0005794)
- mpaA: is active in, ISS
- mpaA': is active in, IDA PMID:31209052

Golgi membrane (cellular component, GO:0000139)
- mpaA: located in, ISS
- mpaA': located in, EXP PMID:31209052

cytoplasm (cellular component, GO:0005737)
- Q49KL9: located in, ISS

cytosol (cellular component, GO:0005829)
- mpaG': is active in, IDA PMID:31209052
- mpaC': is active in, IDA PMID:31209052
- mpaG: is active in, ISS
- mpaC (Non-reducing polyketide synthase mapC): is active in, ISS

cytosolic large ribosomal subunit (cellular component, GO:0022625)
- Q49KL9: part of, ISS

endoplasmic reticulum (cellular component, GO:0005783)
- mpaDE': is active in, IDA PMID:31209052
- mpaB': is active in, IDA PMID:31209052

endoplasmic reticulum membrane (cellular component, GO:0005789)
- mpaDE: located in, ISS; is active in, ISS
- mpaB: located in, ISS; is active in, ISS
- mpaDE': is active in, IDA PMID:31209052
- mpaB': is active in, IDA PMID:31209052

peroxisomal matrix (cellular component, GO:0005782)
- P9WEY3: is active in, IDA PMID:31209052
- mpaH: located in, ISS; is active in, ISS
- mpaH': is active in, IDA PMID:31209052

cytoplasmic translation (biological process, GO:0002181)
- Q49KL9: involved in, ISS

detoxification of endogenously produced metabolite (biological process, GO:0140729)
- mpaF (Inosine-5'-monophosphate dehydrogenase): acts upstream of or within, IDA PMID:21923907
- mpaF' (Inosine-5'-monophosphate dehydrogenase): acts upstream of or within, ISS

mycophenolic acid biosynthetic process (biological process, GO:0140722)
- mpaDE: acts upstream of or within, IDA PMID:22544261
- mpaG': involved in, IDA PMID:31209052; acts upstream of or within, IDA PMID:25630520
- mpaA: acts upstream of or within, ISS
- P9WEY3: acts upstream of or within, IDA PMID:31209052
- mpaH: acts upstream of or within, ISS
- mpaB: acts upstream of or within, ISS
- mpaH': acts upstream of or within, IDA PMID:31209052
- mpaC': acts upstream of or within, IDA PMID:31209052
- mpaG: acts upstream of or within, ISS
- mpaA': acts upstream of or within, IDA PMID:31209052
- mpaC: acts upstream of or within, IDA PMID:21398493
- mpaDE': acts upstream of or within, IDA PMID:31209052
- mpaB': acts upstream of or within, IDA PMID:31209052
